Organism: Mus musculus
Source: MSigDB 2026.2.Mm, Mammalian Phenotype Ontology

Members (19):
- Mlec (malectin)
- Thra (thyroid hormone receptor alpha)
- Dio1 (deiodinase, iodothyronine, type I)
- Dhx33 (DEAH-box helicase 33)
- Gt(ROSA)26Sor (gene trap ROSA 26, Philippe Soriano)
- Dio2 (deiodinase, iodothyronine, type II)
- Agrp (agouti related neuropeptide)
- Camsap3 (calmodulin regulated spectrin-associated protein family, member 3)
- Zmynd11 (zinc finger, MYND domain containing 11)
- Ncoa1 (nuclear receptor coactivator 1)
- Ucp1 (uncoupling protein 1 (mitochondrial, proton carrier))
- Skida1 (SKI/DACH domain containing 1)
- Ddx42 (DEAD box helicase 42)
- Cpe (carboxypeptidase E)
- Slc16a2 (solute carrier family 16 (monocarboxylic acid transporters), member 2)
- Vipr2 (vasoactive intestinal peptide receptor 2)
- Thrb (thyroid hormone receptor beta)
- Gpd2 (glycerol phosphate dehydrogenase 2, mitochondrial)
- Ahcyl1 (S-adenosylhomocysteine hydrolase-like 1)

Set: MP_INCREASED_CIRCULATING_LEVELS_OF_THYROID_HORMONE
increased concentration of hormones in the blood that are synthesized and secreted by the thyroid
Exact source: MP:0003350
